autosomal recessive congenital ichthyosis 11
Mus musculus, Alliance of Genome Resources disease annotations

An autosomal recessive congenital ichthyosis characterized by ichthyosis, hypotrichosis, photophobia, corneal opacity, pingueculum, blepharitis, marked acanthosis, otrhohyperkeratosis and hyperkeratosis that has material basis in homozygous mutation in the ST14 gene on chromosome 11q24.

Identifier: DOID:0060720
Synonyms: ARCI11; ARIH; autosomal recessive ichthyosis with hypotrichosis; hypotrichosis-congenital ichthyosis syndrome; ichthyosis and follicular atrophoderma with hypotrichosis and hypohidrosis; ichthyosis, follicular atrophoderma, hypotrichosis, and hypohidrosis
Parent terms: is a autosomal recessive congenital ichthyosis; is a hypotrichosis
Evidence codes: IEA electronic annotation

Associated genes (1):
- St14 (suppression of tumorigenicity 14 (colon carcinoma)): implicated via orthology, IEA based on ST14 (Hsa)
